microtubule (GO:0005874)
Drosophila melanogaster, FlyEnrichr library GO Cellular Component 2018

Set type: genes annotated to a Gene Ontology cellular component

Genes (84):
alphaTub67C alphaTub84B alphaTub84D alphaTub85E Apc Apc2 atl aurA aurB awd betaTub56D betaTub60D betaTub65B betaTub85D betaTub97EF cana CG11125 CG11584 CG14535 CG15306 CG18190 CG2955 CG32318 CG32371 CG32564
CG32591 CG7131 CG7794 chb CLIP-190 cmet cos Cp190 DCTN1-p150 Eb1 Efhc1 futsch galla-1 gammaTub23C gammaTub37C Gas8 Jupiter kat-60L1 Kat60 Kebab Khc Khc-73 Kif19A Kif3C klar
Klp10A Klp31E Klp3A Klp54D Klp59C Klp59D Klp61F Klp64D Klp67A Klp68D Klp98A Lis-1 Lk6 mars Meics Mink Mst27D ncd neb nod pav pigs pod1 polo ringer
shot spag4 Spindly sub tacc Tao tau Ttc30 unc-104
